Organism: Caenorhabditis elegans
Source: Gene Ontology annotations
Aspect: biological process
Evidence codes: IBA biological aspect of ancestor; IGI genetic interaction; IMP mutant phenotype

Genes annotated directly (11):
- acy-3 (adenylate cyclase): involved in, IGI with pkc-3 PMID:23242217
- gsa-1 (Guanine nucleotide-binding protein G(s) subunit alpha): involved in, IGI with pkc-3 PMID:23242217
- hlh-2 (Helix-loop-helix protein hlh-2): involved in, IMP PMID:21784067
- kin-2 (cAMP-dependent protein kinase regulatory subunit): involved in, IGI with pkc-3 PMID:23242217
- kri-1 (FERM domain-containing protein): involved in, IBA
- let-607 (CREB-H transcription factor homolog let-607): involved in, IGI with pkc-3 PMID:23242217
- let-754 (Adenylate kinase): involved in, IGI with pkc-3 PMID:23242217
- ncl-1 (B box-type domain-containing protein;B-box type zinc finger protein ncl-1;RING-type E3 ubiquitin transferase): involved in, IMP PMID:18652816
- nhl-2 (B box-type domain-containing protein): involved in, IMP PMID:18652816
- pde-1 (Phosphodiesterase;putative 3',5'-cyclic phosphodiesterase pde-1): involved in, IGI with pkc-3 PMID:23242217
- ric-8 (Chaperone ric-8;Synembryn;Synembryn-A): involved in, IGI with pkc-3 PMID:23242217

Further genes annotated to more specific terms (1):
R07E4.1

GO term: regulation of establishment of cell polarity
Any process that modulates the frequency, rate or extent of establishment of cell polarity.
Identifier: GO:2000114
Synonyms: regulation of cell polarization
Parent terms: is a regulation of establishment or maintenance of cell polarity
Regulates: regulates establishment of cell polarity
Child terms with annotated genes: regulation of establishment of bipolar cell polarity (1)
